Gene set: MFAP2
Species: Homo sapiens
Database: Harmonizome dataset Pathway Commons Protein-Protein Interactions
Description: microfibrillar-associated protein 2. Microfibrillar-associated protein 2 is a major antigen of elastin-associated microfibrils and a candidate for involvement in the etiology of inherited connective tissue diseases. Four transcript variants encoding two different isoforms have been found for this gene. [provided by RefSeq, Sep 2008] (NCBI Entrez Gene Database, 4237)
Link: http://www.ncbi.nlm.nih.gov/gene/4237
Set type: interacting protein
Association: protein-protein associations from low-throughput or high-throughput protein-protein interaction data
Measurement: association by data aggregation

Genes (68):
ADAR, ADCY5, BGN, COL4A3, DDX17, DDX3Y, DDX5, DHX36, DHX9, DLL1, DLL4, DLST, EEF1B2, ELN, FBN1, FBN2, FUS, H1-4, HNRNPA0, HNRNPA1, HNRNPA2B1, HNRNPA3, HNRNPD, HNRNPF, HNRNPH1,
HNRNPH2, HNRNPH3, HNRNPK, HNRNPL, HNRNPLL, HNRNPU, HSPA1B, IGF2BP1, ILF3, IQCH, JAG1, JAG2, LIN28A, LOX, LOXL1, LOXL2, LOXL3, LOXL4, LRPPRC, MPG, MSI2, NOTCH1, PTBP1, RBM14, RBMX,
RNASEH1, RPA1, RPA2, RPLP0, RPS3, RPS3A, SF3A1, SF3A2, SFPQ, SNRPA, SRSF1, SSB, STAU1, STRBP, TAF15, TLN1, TUT4, ZNF346
